# proliferative region

Organism: Danio rerio
Source: FishEnrichr library Phenotype GeneRIF
Set type: genes linked to the term through PubMed papers that mention both

Genes (9):
bmi1a cebpa dbx1b flcn notch1a pwp2h spon1b tcf4 tle5
